microRNA set: MIR396
Species: Arabidopsis thaliana
Database: miEAA, miRBase Family precursor

microRNAs (2):
- ath-MIR396b
- ath-MIR396a
